# phosphatidylethanolamine N-methyltransferase activity

Organism: Xenopus laevis
Source: Gene Ontology annotations
Aspect: molecular function
Evidence codes: IEA electronic annotation

Catalysis of the reaction: S-adenosyl-L-methionine + phosphatidylethanolamine = S-adenosyl-L-homocysteine + H+ + phosphatidyl-N-methylethanolamine.

Genes annotated directly (1):
- pemt.L (phosphatidylethanolamine N-methyltransferase L homeolog): enables, IEA

Identifier: GO:0004608
Parent terms: is a N-methyltransferase activity; is a S-adenosylmethionine-dependent methyltransferase activity
